Organism: Mus musculus
Source: Enrichr library MGI Mammalian Phenotype 2017
Set type: genes associated with a phenotype

Genes (16):
Plau Plg Bmper Hoxa3 Hoxa5 Fstl1 Ift27 Grb10 Ano1 Mmp15 Nkx2-1 Traf4 Trps1 Ift172 Mogs Krt14

Gene set: MP:0002282 abnormal trachea morphology
